# SPOTS complex (GO:0035339)

Organism: Mus musculus
Source: miEAA, GO Annotations indirect mature

microRNAs (1):
- mmu-miR-15a-5p
